Set: excretory duct
Species: Caenorhabditis elegans
Database: WormEnrichr library Anatomy GeneRIF
Set type: genes linked to the term through PubMed papers that mention both

Genes (11):
- lpr-1 (Lipocalin domain-containing protein;Lipocln_cytosolic_FA-bd_dom domain-containing protein)
- mls-2 (Homeobox protein mls-2)
- ekl-1 (Tudor domain-containing protein)
- lpr-3 (Lipocalin domain-containing protein)
- nphp-4 (uncharacterized protein)
- lin-48 (Transcription factor ovo-like homolog lin-48)
- atf-2 (Transcription factor atf-2)
- let-60 (Ras protein let-60)
- ces-2 (Transcription factor ces-2)
- nphp-1 (Nephrocystin-1-like protein)
- let-653 (Protein let-653)
